Organism: Homo sapiens
Source: DGIdb

Targets (10):
- ALDH1A1 (aldehyde dehydrogenase 1 family member A1): DTC
- ALOX15 (arachidonate 15-lipoxygenase): DTC
- APEX1 (apurinic/apyrimidinic endodeoxyribonuclease 1): DTC
- HPGD (15-hydroxyprostaglandin dehydrogenase): DTC
- HSD17B10 (hydroxysteroid 17-beta dehydrogenase 10): DTC
- KDM4E (lysine demethylase 4E): DTC
- MAPT (microtubule associated protein tau): DTC
- POLK (DNA polymerase kappa): DTC
- RECQL (RecQ like helicase): DTC
- VDR (vitamin D receptor): DTC

Compound: KOPARIN
